Gene set: GOBP_REGULATION_OF_NK_T_CELL_DIFFERENTIATION
Species: Mus musculus
Database: MSigDB 2026.2.Mm, GO biological process
Description: regulation of NK T cell differentiation
Exact source: GO:0051136

Members (7):
- Ap3b1 (adaptor-related protein complex 3, beta 1 subunit)
- Ikzf1 (IKAROS family zinc finger 1)
- Zfp683 (zinc finger protein 683)
- Ap3d1 (adaptor-related protein complex 3, delta 1 subunit)
- Prdm1 (PR domain containing 1, with ZNF domain)
- Cd1d1 (CD1d1 antigen)
- Tgfbr2 (transforming growth factor, beta receptor II)
